STAT3 (signal transducer and activator of transcription 3)
Homo sapiens, ChEA3 tissue library, urinary

Content: genes co-expressed with the factor in samples of this tissue

Co-expressed genes (300):
HLA-E, SUSD6, BCL3, STOM, FAM20A, LITAF, SERPING1, PHF1, MBP, PLEKHO2, KLF6, LPIN2, SGK1, TNS3, UBA7, IFITM3, CRYAB, TMEM127, PER1, LAG3, SLC8B1, SLC34A2, PLSCR1, ZBTB4, TIMP3,
NFKBIA, CD74, CXCL16, IRF9, VWA5A, HLA-DRA, A2M, ARID5A, TNS2, ZFP36, BCL6, RELB, ST6GAL1, FAM107A, PLPP3, C1R, MTMR10, ARFGAP3, LRP10, SASH1, RBPMS, TNFSF13, NCOA7, SHFL, HLA-DPA1,
BGN, NFIC, TAMALIN, ENDOD1, PIK3AP1, SEMA4A, PITPNM2, LTF, FAM107B, ITGB8, MUC1, MGLL, NFATC2, SERPINA1, MGP, STAT5B, SIK2, RIPK1, CLU, YPEL5, TMEM88, GSN, PNRC1, WWP2, SLC12A7,
NTN4, TSC22D1, CSRNP1, SDC4, TNFSF10, C3AR1, STAT6, PFKFB3, UNC5CL, IGFBP5, SECTM1, CPT1A, ZFP36L1, GADD45B, ACADVL, CSRP1, HGSNAT, SERPINA3, PHC2, DAZAP2, SLA, TFE3, MIDEAS, STING1, WBP1L,
MICAL1, IL13RA1, FLOT1, NFE2L2, TAPBP, HLA-DMA, TGOLN2, IRF1, EPAS1, CLMN, PDK4, CEBPD, PPP2CB, FGL2, NXF1, ITPKB, SARAF, HDAC7, ABLIM1, SEMA4D, JAK3, FYRD1, CSF1R, HLA-B, GNS,
FOSL2, CALCOCO1, PIGR, SLC16A5, RASD1, TCIM, VSIG4, MYO15B, RAPGEF3, CFB, VMP1, PBXIP1, APOL3, ADGRG1, MCL1, PLEKHA4, SLCO2B1, EFNA1, TMEM9B, CHRD, GPR108, C1S, ITPRIP, AEBP1, UBE2H,
PDGFRB, WWC3, PLPP1, AQP2, IQCN, TSPAN1, RARA, ITM2B, LCAT, NFATC1, STAT5A, SLC48A1, NFKB2, IL10RA, A4GALT, LRRC32, VAMP2, CTSB, SLC6A12, LRCH4, RASSF4, SPP1, EEIG1, RGCC, RRBP1,
ARID5B, LAMB2, RNF144B, EDNRB, RP11-2H8.4, TXNDC11, WFDC2, GGTLC5P, KLF13, IL1R1, TP53INP2, RGL2, MYO1C, TINF2, RASAL1, TRIM38, TNS1, SPRYD3, GIMAP5, JADE2, PTK2B, DAB2, LUM, TIMP2, CTSS,
CD300A, CCL23, PKD2, C11orf96, MAPKAPK2, CD59, LAPTM5, HLA-C, PARP9, AGFG2, NFASC, RBMS2, RERG, UPF3AP3, CREBL2, CHP1, RAB5B, IRF2, PHF11, RNASE6, IL4R, KCTD10, CDC42SE2, PTPN6, CYTH1,
TRAF1, REEP5, TPP1, SPSB1, F13A1, RNF24, PAX8, COL4A3, SLC25A29, MIDN, LEPROT, MEF2D, B2M, BTN3A3, TMEM204, PAPPA, CDH16, FGR, ZNFX1, PPFIBP1, CEACAM4, CNDP2, DUSP3, RIPOR3, RETREG1,
GRB7, KCNJ16, DAB2IP, UBAP1, ARHGAP1, KDM6B, SOCS3, TGFBR2, SORT1, CD163, MLLT6, FHIP2B, PARVG, HBP1, SLC44A4, MVP, SRGN, CX3CL1, AK3, LRCH1, PIK3IP1, CBX7, AFAP1L2, STAT2, ZFP36L2,
PRRG4, METRNL, FBLN5, SLC15A3, DUSP1, CD14, RETREG2, FERMT3, RHOB, TAPBPL, LRRK2, COL27A1, HAVCR2, PRELP, GBP1, NUAK2, TYMP, GLIS3, RHBDF1, KLF7, PROM1, RIN2, PRKAR1A, TRANK1, RAB27A
